Organism: Homo sapiens
Source: Probes & Drugs

Targets (6):
- BRD2 (bromodomain containing 2): cellular pActivity 7.94
- BRD3 (bromodomain containing 3): biochemical pActivity 8.21; cellular pActivity 8.1
- BRD4 (bromodomain containing 4): biochemical pActivity 7.7
- BRDT (bromodomain testis associated): biochemical pActivity 8.22
- CRBN (cereblon): biochemical pActivity 7.7
- DDB1 (damage specific DNA binding protein 1): biochemical pActivity 7.7

Compound: dBET1
